regulation of steroid metabolic process
Sus scrofa, Gene Ontology annotations

Any process that modulates the frequency, rate or extent of the chemical reactions and pathways involving steroids.

Identifier: GO:0019218
Synonyms: regulation of steroid metabolism
Parent terms: is a regulation of lipid metabolic process
Regulates: regulates steroid metabolic process
Child terms with annotated genes: regulation of glucocorticoid metabolic process (6); regulation of aldosterone metabolic process (4); negative regulation of steroid metabolic process (16); positive regulation of steroid metabolic process (16); regulation of steroid biosynthetic process (43); regulation of cholesterol metabolic process (21)
Aspect: biological process
Evidence codes: ISS sequence or structural similarity

Genes annotated directly (2):
- STAT5B (signal transducer and activator of transcription 5B): involved in, ISS
- STAT5A (signal transducer and activator of transcription 5A): involved in, ISS

Further genes annotated to more specific terms (49):
ABCG4 APOE AQP8 ARV1 ASAH1 BGLAP BMP2 BMP6 CES1 CGA CHLSN CLCN2 CREB1 CYP7A1 DGKQ EGR1 ERLIN2 F1RTW1 FANCD2OS FGF1 FGF19 FGFR4 FMO5 FSHB GGCX
GNB3 H6PD IFNG INSIG1 LPCAT3 MARCHF6 MC2R NFKB1 NR0B1 NR1D1 PAQR3 PRL PROX1 SCAP SNAI1 SNAI2 SREBF1 SREBF2 STAR STARD4 STUB1 TNF TTC39B TTC39D
